Organism: Bos taurus
Source: Gene Ontology annotations
Aspect: biological process
Evidence codes: IEA electronic annotation

Genes annotated directly (2):
- NKD1 (NKD inhibitor of WNT signaling pathway 1): involved in, IEA
- PRICKLE1 (prickle planar cell polarity protein 1): involved in, IEA

Further genes annotated to more specific terms (1):
- FGF1 (fibroblast growth factor 1)

GO term: axis elongation
The developmental growth that results in the elongation of a line that defines polarity or symmetry in an anatomical structure.
Identifier: GO:0003401
Parent terms: is a developmental growth involved in morphogenesis
Child terms with annotated genes: branch elongation of an epithelium (1)
